Organism: Homo sapiens
Source: Harmonizome dataset HMDB Metabolites of Enzymes
Set type: metabolite
Association: protein-metabolite associations by manual literature curation
Measurement: association by literature curation

Genes (34):
CPT1B, P4HB, CETP, CPT2, APOE, MTTP, LIPF, PNLIPRP1, PNLIPRP2, APOA4, LIPE, CD36, CPT1A, APOB, CEL, LIPG, PNPLA4, APOA1, DGAT2, LIPC, APOA5, CES1, PNPLA3, LIPA, MOGAT3,
LPL, APOC3, SLC27A1, MGLL, DGAT1, MOGAT1, PNLIP, PLB1, MOGAT2

Set: TG(18:4(6Z,9Z,12Z,15Z)/22:4(7Z,10Z,13Z,16Z)/22:5(7Z,10Z,13Z,16Z,19Z))
Link: http://www.hmdb.ca/metabolites/HMDB55486
